Organism: Homo sapiens
Source: Enrichr library Rummagene signatures
Set type: gene sets mined from supplementary tables of open-access papers
Resource: https://rummagene.com/

Labelled up (73):
- ITGA3 (integrin subunit alpha 3)
- CS (citrate synthase)
- CAST (calpastatin)
- S100A16 (S100 calcium binding protein A16)
- RAI14 (retinoic acid induced 14)
- CAPG (capping actin protein, gelsolin like)
- CCBE1 (collagen and calcium binding EGF domains 1)
- VAT1 (vesicle amine transport 1)
- MYOF (myoferlin)
- DCBLD2 (discoidin, CUB and LCCL domain containing 2)
- LIMA1 (LIM domain and actin binding 1)
- S100A4 (S100 calcium binding protein A4)
- MOXD1 (monooxygenase DBH like 1)
- LRRC32 (leucine rich repeat containing 32)
- NINJ1 (ninjurin 1)
- ARHGAP22 (Rho GTPase activating protein 22)
- CCL2 (C-C motif chemokine ligand 2)
- RAB32 (RAB32, member RAS oncogene family)
- ANXA2P2 (annexin A2 pseudogene 2)
- EBF1 (EBF transcription factor 1)
- CABLES1 (Cdk5 and Abl enzyme substrate 1)
- ADAM19 (ADAM metallopeptidase domain 19)
- SOCS5 (suppressor of cytokine signaling 5)
- ARID5B (AT-rich interaction domain 5B)
- EHD1 (EH domain containing 1)
- TNFAIP8 (TNF alpha induced protein 8)
- HMGA1 (high mobility group AT-hook 1)
- MAP4K4 (mitogen-activated protein kinase kinase kinase kinase 4)
- ANXA2 (annexin A2)
- GLRX (glutaredoxin)
- ITGB1 (integrin subunit beta 1)
- NPC1 (NPC intracellular cholesterol transporter 1)
- CAV1 (caveolin 1)
- EPAS1 (endothelial PAS domain protein 1)
- ZSWIM4 (zinc finger SWIM-type containing 4)
- KCTD12 (potassium channel tetramerization domain containing 12)
- SPRY2 (sprouty RTK signaling antagonist 2)
- PDGFRA (platelet derived growth factor receptor alpha)
- SQSTM1 (sequestosome 1)
- IGF2BP3 (insulin like growth factor 2 mRNA binding protein 3)
- ADAMTS5 (ADAM metallopeptidase with thrombospondin type 1 motif 5)
- TJP1 (tight junction protein 1)
- TMEM158 (transmembrane protein 158)
- ESM1 (endothelial cell specific molecule 1)
- PTP4A2 (protein tyrosine phosphatase 4A2)
- IRX3 (iroquois homeobox 3)
- DOCK10 (dedicator of cytokinesis 10)
- BCAR3 (BCAR3 adaptor protein, NSP family member)
- FJX1 (four-jointed box kinase 1)
- TPM1 (tropomyosin 1)
- TM4SF1 (transmembrane 4 L six family member 1)
- ZMIZ1 (zinc finger MIZ-type containing 1)
- PGD (phosphogluconate dehydrogenase)
- FMNL2 (formin like 2)
- NTM (neurotrimin)
- SH3BP4 (SH3 domain binding protein 4)
- NTN4 (netrin 4)
- LGALS3BP (galectin 3 binding protein)
- RPS6KA2 (ribosomal protein S6 kinase A2)
- IRS1 (insulin receptor substrate 1)
- ENC1 (ectodermal-neural cortex 1)
- PLAU (plasminogen activator, urokinase)
- SLC14A1 (solute carrier family 14 member 1 (Kidd blood group))
- OLFML3 (olfactomedin like 3)
- ELOVL6 (ELOVL fatty acid elongase 6)
- DKK3 (dickkopf Wnt signaling pathway inhibitor 3)
- PRRX1 (paired related homeobox 1)
- CD44 (CD44 molecule (IN blood group))
- ARHGEF3 (Rho guanine nucleotide exchange factor 3)
- PRSS23 (serine protease 23)
- RCAN1 (regulator of calcineurin 1)
- MET (MET proto-oncogene, receptor tyrosine kinase)
- NT5E (5'-nucleotidase ecto)

Gene list: PMC7566571-supp 075176.120 Supplemental Tables.xlsx-Supplemental Table S9-Up In KO Mice And Down In MSC Chond 2
Study: PMC7566571
